# Hypomyelination-congenital cataract syndrome

Organism: Homo sapiens
Source: Orphanet rare diseases and associated genes

A rare developmental defect during embryogenesis characterized by congenital or early onset cataracts (usually bilateral), developmental delay, progressive neurologic symptoms (including ataxia, spasticity and sometimes seizures) and mild-to-moderate cognitive impairment. Other major clinical features include truncal hypotonia, dysarthia, cerebellar signs (e.g: truncal titubation and intention tremor) and peripheral neuropathy (e.g: progressive weakness of the muscles in the lower limbs). Hypomyelination associated with periventricular white matter abnormalities is observed. Some patients may have mild lens opacity and cataracts could be absent.

Associated genes (1):
- HYCC1 (hyccin PI4KA lipid kinase complex subunit 1): disease-causing germline mutation(s), PMID:20301737 PMID:16951682

Identifier: ORPHA:85163
Parent terms: is a Leukodystrophy; is a Rare syndromic intellectual disability without multiple congenital anomalies/dysmorphic syndrome; is a Syndromic genetic cataract; is a Syndromic cataract
